Transcription factor: KLF10 (KLF transcription factor 10)
Species: Homo sapiens
Database: ChEA3 tissue library, other lower GI
Content: genes co-expressed with the factor in samples of this tissue

Co-expressed genes (300):
CLMP, PLSCR4, UBQLN2, SH3BGRL, RAB23, DIP2C, ARCN1, HDAC4, DDR2, ZSWIM6, KLF11, MPZL1, MIDEAS, TMEM47, SNX3, KLHL29, LATS2, ADAM9, SH3D19, FOXJ2, FAM168B, YWHAQ, ZCCHC14, DCUN1D3, MTMR2,
ACVR1, KDELR2, SGCE, WDFY1, BAG2, TAB2, RHOB, PDE4B, DCAF12, RANBP9, ASAP2, CFL2, PHTF2, RHOQ, SLC71A1, SNX18, KCTD7, MDFIC, UBP1, MBNL2, KLF7, MMGT1, VAMP3, WASF3, ADARB1,
EDEM1, WAC, CALU, SLC2A10, WIPF1, ITGB1, DIPK1A, CUL4B, SH2B3, SOCS5, GSK3B, KCTD10, TSPYL5, XPOT, ZKSCAN8, MBNL1, DCTN4, FSTL1, MANBA, SEC24D, SEL1L, SETD7, ELL2, KCTD20, CORO1C,
TWSG1, NSF, CNN3, COL5A2, DUSP10, HEXB, CD302, AFAP1, PANX1, WWTR1, FILIP1L, RECK, BMP2, DOCK11, TFG, MSRB3, PRRC1, FNDC3A, MAN2A1, RAB8B, DESI2, PALM2AKAP2, JAM3, SERINC3, TPM4,
FYCO1, LRRC8C, PPP3R1, JCAD, FCHSD2, COG6, IRS1, TEAD1, LRCH2, PTGFRN, PPP3CB, SEPTIN10, COL3A1, FOXJ3, SH3PXD2A, BACE1, TMEM200A, CCNG1, EFCAB14, DLC1, RHBDD1, VCL, TNS1, RNF38, TRIM9,
RGMB, LHFPL2, EFR3A, SYT11, RTN4, SNAP25, MED14, LAMC1, TEX2, SNX19, NIPAL4, ZNF697, FRMD6, TGOLN2, CACNA1C, PPP1R15B, OTULINL, NSMAF, FERMT2, GOLGA7, ZBTB2, LPAR1, AKT3, PHF21A, RASSF3,
SNTB1, YWHAG, PSD3, PICALM, ANTXR1, SCRN1, ATP2B4, NEK7, SAMD4A, MEF2A, BICC1, PJA2, PAK2, OCRL, PDGFD, RNF145, ATP6V1C1, RNF11, UBQLN1, MTMR6, TNKS2, C5orf15, SLC41A1, STK38L, ARRDC4,
RP11-339B21.8, TMEM64, MAN1A1, GNA13, PRKACB, SEC24A, SARAF, LOX, CYTH3, ITGAV, PRNP, IL13RA1, DPYSL3, PRKCA, ESYT2, XPO7, ATMIN, AKAP12, PDE8A, CAV2, WNT5A, GLI3, PTPN21, CSGALNACT2, LRP1,
ZFP91, SERINC1, AK3, MARCKS, TOR1AIP1, MTMR1, EPAS1, YPEL5, TACC1, TRAM2, TBX3, FAM171B, CD109, BMPR2, HIPK1, PCYOX1, EOGT, SEC31A, RCAN1, GAS7, CBL, RBFOX2, CCN1, CLIC4, TNFRSF10B,
TPP1, RFX7, IGSF10, CCDC50, SPART, BPNT2, SERTAD2, GPR17, ANO6, EDA2R, RYK, ARHGEF7, ZBTB21, SPIRE1, RAB12, GPR107, RP11-111F5.2, SEC23A, TMEM248, ZFP36L1, NTM, ATP8B2, GEM, NRP2, MGAT5,
NHSL2, COL14A1, CLDND1, UBTD2, WASHC5, NID2, C11orf87, TGFBI, RPRD1B, FZD4, HEG1, KIF3C, SAP30L, KLF9, TMEM87B, NR3C1, ACO1, WDR26, PATL1, TMEM185B, ASAP1, DDAH1, UBE2G1, ACKR3, FAM120A,
CNIH1, LANCL1, PRKCE, RARS2, POLR2M, SEC24B, PDGFC, LRCH1, INSIG1, ZMYND11, BMPER, VAPA, DPYSL2, COL5A1, PDE7B, CSRNP2, TMED7, HECA, DKK3, LNPK, ELOVL5, BPGM, ASB1, NIBAN1, FBXO7
